Disease: Mononeuropathies
Species: Homo sapiens
Database: DisGeNET, all sources
UMLS: C0494491
Class: Disease or Syndrome

Score 0.1 to 0.3 (2):
GAL SH3TC2

Score below 0.1, mostly text-mined (4):
PMP22, SDHD, TRPV1, GALR2
